Organism: Homo sapiens
Source: Enrichr library Azimuth 2023
Set type: marker genes of a cell type
Resource: https://azimuth.hubmapconsortium.org/

Genes (9):
GP9 TUBB1 GP1BA TREML1 LY6G6F MPIG6B PPBP GP6 GP5

Gene list: Fetal Development-L2-Cerebrum-Megakaryocytes
